# chromosome condensation (GO:0030261)

Organism: Homo sapiens
Source: miEAA, GO Annotations indirect mature

microRNAs (115):
- hsa-miR-92a-3p
- hsa-miR-626
- hsa-miR-1915-5p
- hsa-miR-5693
- hsa-miR-6769a-5p
- hsa-miR-302a-5p
- hsa-miR-193b-3p
- hsa-miR-30a-5p
- hsa-miR-3940-5p
- hsa-miR-6839-3p
- hsa-miR-6133
- hsa-miR-23a-5p
- hsa-miR-1249-5p
- hsa-miR-3148
- hsa-let-7a-5p
- hsa-miR-376a-5p
- hsa-miR-4263
- hsa-miR-6797-5p
- hsa-miR-744-3p
- hsa-miR-6129
- hsa-miR-652-3p
- hsa-miR-30c-5p
- hsa-miR-6745
- hsa-miR-548ah-5p
- hsa-miR-450a-2-3p
- hsa-miR-323b-5p
- hsa-miR-515-5p
- hsa-miR-18a-3p
- hsa-miR-1276
- hsa-miR-98-5p
- hsa-miR-1298-5p
- hsa-miR-502-5p
- hsa-miR-99b-5p
- hsa-miR-4283
- hsa-miR-26b-5p
- hsa-miR-4510
- hsa-miR-186-5p
- hsa-miR-4669
- hsa-miR-3925-3p
- hsa-miR-4766-5p
- hsa-miR-34a-5p
- hsa-miR-484
- hsa-miR-6130
- hsa-miR-4483
- hsa-miR-6748-5p
- hsa-miR-181b-5p
- hsa-miR-3609
- hsa-miR-629-5p
- hsa-miR-4760-5p
- hsa-miR-16-5p
- hsa-miR-1293
- hsa-miR-519e-5p
- hsa-miR-676-5p
- hsa-miR-1587
- hsa-miR-23b-5p
- hsa-miR-181d-5p
- hsa-miR-455-3p
- hsa-miR-4425
- hsa-miR-93-5p
- hsa-miR-6756-5p
- hsa-miR-3147
- hsa-miR-6870-3p
- hsa-miR-122-5p
- hsa-miR-4260
- hsa-miR-3615
- hsa-miR-760
- hsa-miR-423-3p
- hsa-miR-423-5p
- hsa-miR-320a-3p
- hsa-miR-8057
- hsa-miR-6766-5p
- hsa-miR-324-3p
- hsa-miR-494-5p
- hsa-miR-520h
- hsa-miR-509-3p
- hsa-miR-4674
- hsa-miR-664a-3p
- hsa-let-7b-5p
- hsa-miR-27b-3p
- hsa-miR-766-3p
- hsa-miR-185-3p
- hsa-miR-5572
- hsa-miR-3973
- hsa-miR-6786-5p
- hsa-miR-6792-5p
- hsa-miR-410-5p
- hsa-miR-520g-3p
- hsa-miR-615-3p
- hsa-miR-146a-3p
- hsa-miR-6822-3p
- hsa-miR-1180-3p
- hsa-miR-744-5p
- hsa-miR-4489
- hsa-miR-4779
- hsa-miR-4262
- hsa-miR-1-3p
- hsa-miR-1227-5p
- hsa-miR-3928-3p
- hsa-miR-331-3p
- hsa-miR-181c-5p
- hsa-miR-8061
- hsa-miR-4507
- hsa-miR-3915
- hsa-miR-6841-3p
- hsa-miR-6876-3p
- hsa-miR-6815-3p
- hsa-miR-6769b-5p
- hsa-miR-27a-5p
- hsa-miR-6127
- hsa-miR-877-3p
- hsa-miR-155-5p
- hsa-let-7g-3p
- hsa-miR-363-5p
- hsa-miR-3620-5p
- hsa-miR-181a-5p
